# Burkitt lymphoma

Organism: Homo sapiens
Source: miEAA, MNDR precursor

microRNAs (536):
hsa-let-7a-1, hsa-let-7a-2, hsa-let-7a-3, hsa-let-7b, hsa-let-7c, hsa-let-7d, hsa-let-7e, hsa-let-7f-1, hsa-let-7f-2, hsa-let-7g, hsa-let-7i, hsa-mir-1-1, hsa-mir-1-2, hsa-mir-100, hsa-mir-101-1, hsa-mir-101-2, hsa-mir-103a-1, hsa-mir-103a-2, hsa-mir-103b-1, hsa-mir-103b-2, hsa-mir-105-1, hsa-mir-105-2, hsa-mir-106a, hsa-mir-106b, hsa-mir-10a,
hsa-mir-10b, hsa-mir-1179, hsa-mir-1180, hsa-mir-1181, hsa-mir-1183, hsa-mir-1202, hsa-mir-1207, hsa-mir-122, hsa-mir-1224, hsa-mir-1227, hsa-mir-1228, hsa-mir-1229, hsa-mir-1231, hsa-mir-1233-1, hsa-mir-1233-2, hsa-mir-1234, hsa-mir-1236, hsa-mir-124-1, hsa-mir-124-2, hsa-mir-124-3, hsa-mir-1245a, hsa-mir-1245b, hsa-mir-1246, hsa-mir-1247, hsa-mir-1249,
hsa-mir-1256, hsa-mir-1258, hsa-mir-125a, hsa-mir-125b-1, hsa-mir-125b-2, hsa-mir-126, hsa-mir-1260a, hsa-mir-1266, hsa-mir-127, hsa-mir-1271, hsa-mir-1273c, hsa-mir-1275, hsa-mir-128-1, hsa-mir-128-2, hsa-mir-1285-1, hsa-mir-1285-2, hsa-mir-1286, hsa-mir-1287, hsa-mir-129-1, hsa-mir-129-2, hsa-mir-1290, hsa-mir-1293, hsa-mir-1296, hsa-mir-1297, hsa-mir-1299,
hsa-mir-1301, hsa-mir-1302-1, hsa-mir-1302-2, hsa-mir-1302-3, hsa-mir-1302-4, hsa-mir-1302-5, hsa-mir-1302-6, hsa-mir-1302-7, hsa-mir-1302-8, hsa-mir-1303, hsa-mir-1305, hsa-mir-130a, hsa-mir-130b, hsa-mir-132, hsa-mir-1322, hsa-mir-1323, hsa-mir-133a-1, hsa-mir-133a-2, hsa-mir-134, hsa-mir-135a-1, hsa-mir-135a-2, hsa-mir-135b, hsa-mir-136, hsa-mir-138-1, hsa-mir-138-2,
hsa-mir-139, hsa-mir-140, hsa-mir-141, hsa-mir-142, hsa-mir-143, hsa-mir-144, hsa-mir-145, hsa-mir-1469, hsa-mir-146a, hsa-mir-146b, hsa-mir-1471, hsa-mir-147a, hsa-mir-147b, hsa-mir-148a, hsa-mir-148b, hsa-mir-149, hsa-mir-151a, hsa-mir-151b, hsa-mir-152, hsa-mir-153-1, hsa-mir-153-2, hsa-mir-154, hsa-mir-155, hsa-mir-15a, hsa-mir-15b,
hsa-mir-16-1, hsa-mir-16-2, hsa-mir-17, hsa-mir-181a-1, hsa-mir-181a-2, hsa-mir-181b-1, hsa-mir-181b-2, hsa-mir-181c, hsa-mir-181d, hsa-mir-182, hsa-mir-1827, hsa-mir-183, hsa-mir-185, hsa-mir-186, hsa-mir-187, hsa-mir-188, hsa-mir-18a, hsa-mir-18b, hsa-mir-1909, hsa-mir-190a, hsa-mir-190b, hsa-mir-191, hsa-mir-1915, hsa-mir-192, hsa-mir-193a,
hsa-mir-193b, hsa-mir-194-1, hsa-mir-194-2, hsa-mir-195, hsa-mir-196a-1, hsa-mir-196a-2, hsa-mir-196b, hsa-mir-197, hsa-mir-199a-1, hsa-mir-199a-2, hsa-mir-199b, hsa-mir-19a, hsa-mir-19b-1, hsa-mir-19b-2, hsa-mir-200a, hsa-mir-200b, hsa-mir-200c, hsa-mir-202, hsa-mir-204, hsa-mir-205, hsa-mir-208a, hsa-mir-208b, hsa-mir-20a, hsa-mir-20b, hsa-mir-21,
hsa-mir-210, hsa-mir-211, hsa-mir-2110, hsa-mir-212, hsa-mir-214, hsa-mir-215, hsa-mir-216a, hsa-mir-216b, hsa-mir-217, hsa-mir-218-1, hsa-mir-218-2, hsa-mir-22, hsa-mir-221, hsa-mir-222, hsa-mir-223, hsa-mir-224, hsa-mir-2355, hsa-mir-23a, hsa-mir-23b, hsa-mir-24-1, hsa-mir-24-2, hsa-mir-25, hsa-mir-26a-1, hsa-mir-26a-2, hsa-mir-26b,
hsa-mir-27a, hsa-mir-27b, hsa-mir-28, hsa-mir-2861, hsa-mir-296, hsa-mir-297, hsa-mir-298, hsa-mir-299, hsa-mir-29a, hsa-mir-29b-1, hsa-mir-29b-2, hsa-mir-29c, hsa-mir-300, hsa-mir-301a, hsa-mir-301b, hsa-mir-302a, hsa-mir-302b, hsa-mir-302c, hsa-mir-302d, hsa-mir-302e, hsa-mir-302f, hsa-mir-30a, hsa-mir-30b, hsa-mir-30c-1, hsa-mir-30c-2,
hsa-mir-30d, hsa-mir-30e, hsa-mir-31, hsa-mir-3130-1, hsa-mir-3130-2, hsa-mir-3148, hsa-mir-3151, hsa-mir-3163, hsa-mir-3179-1, hsa-mir-3179-2, hsa-mir-3179-3, hsa-mir-3186, hsa-mir-3196, hsa-mir-32, hsa-mir-320b-1, hsa-mir-320b-2, hsa-mir-320c-1, hsa-mir-320c-2, hsa-mir-320d-1, hsa-mir-320d-2, hsa-mir-320e, hsa-mir-323a, hsa-mir-323b, hsa-mir-324, hsa-mir-325,
hsa-mir-328, hsa-mir-329-1, hsa-mir-329-2, hsa-mir-330, hsa-mir-331, hsa-mir-335, hsa-mir-337, hsa-mir-338, hsa-mir-339, hsa-mir-33a, hsa-mir-33b, hsa-mir-340, hsa-mir-342, hsa-mir-345, hsa-mir-346, hsa-mir-34a, hsa-mir-34b, hsa-mir-34c, hsa-mir-361, hsa-mir-362, hsa-mir-363, hsa-mir-365a, hsa-mir-365b, hsa-mir-367, hsa-mir-369,
hsa-mir-370, hsa-mir-371a, hsa-mir-372, hsa-mir-373, hsa-mir-374a, hsa-mir-374b, hsa-mir-375, hsa-mir-376a-1, hsa-mir-376a-2, hsa-mir-376b, hsa-mir-376c, hsa-mir-377, hsa-mir-378a, hsa-mir-378b, hsa-mir-378c, hsa-mir-378d-1, hsa-mir-378d-2, hsa-mir-378e, hsa-mir-378f, hsa-mir-378g, hsa-mir-378h, hsa-mir-378i, hsa-mir-379, hsa-mir-381, hsa-mir-382,
hsa-mir-383, hsa-mir-384, hsa-mir-3940, hsa-mir-409, hsa-mir-410, hsa-mir-411, hsa-mir-421, hsa-mir-422a, hsa-mir-423, hsa-mir-424, hsa-mir-425, hsa-mir-4257, hsa-mir-429, hsa-mir-4306, hsa-mir-431, hsa-mir-432, hsa-mir-433, hsa-mir-448, hsa-mir-449a, hsa-mir-449b, hsa-mir-449c, hsa-mir-450a-1, hsa-mir-450a-2, hsa-mir-450b, hsa-mir-451a,
hsa-mir-451b, hsa-mir-452, hsa-mir-454, hsa-mir-455, hsa-mir-483, hsa-mir-485, hsa-mir-487a, hsa-mir-487b, hsa-mir-488, hsa-mir-489, hsa-mir-490, hsa-mir-491, hsa-mir-492, hsa-mir-493, hsa-mir-494, hsa-mir-495, hsa-mir-497, hsa-mir-498, hsa-mir-499a, hsa-mir-499b, hsa-mir-500a, hsa-mir-500b, hsa-mir-501, hsa-mir-502, hsa-mir-503,
hsa-mir-504, hsa-mir-505, hsa-mir-506, hsa-mir-507, hsa-mir-508, hsa-mir-509-1, hsa-mir-509-2, hsa-mir-509-3, hsa-mir-510, hsa-mir-511, hsa-mir-512-1, hsa-mir-512-2, hsa-mir-513a-1, hsa-mir-513a-2, hsa-mir-513b, hsa-mir-513c, hsa-mir-514a-1, hsa-mir-514a-2, hsa-mir-514a-3, hsa-mir-515-1, hsa-mir-515-2, hsa-mir-516a-1, hsa-mir-516a-2, hsa-mir-516b-1, hsa-mir-516b-2,
hsa-mir-517a, hsa-mir-517c, hsa-mir-518a-1, hsa-mir-518a-2, hsa-mir-518b, hsa-mir-518c, hsa-mir-518e, hsa-mir-518f, hsa-mir-519a-1, hsa-mir-519a-2, hsa-mir-519b, hsa-mir-519c, hsa-mir-519d, hsa-mir-519e, hsa-mir-520a, hsa-mir-520b, hsa-mir-520c, hsa-mir-520d, hsa-mir-520e, hsa-mir-520f, hsa-mir-520g, hsa-mir-520h, hsa-mir-521-1, hsa-mir-521-2, hsa-mir-522,
hsa-mir-523, hsa-mir-524, hsa-mir-525, hsa-mir-526a-1, hsa-mir-526a-2, hsa-mir-526b, hsa-mir-527, hsa-mir-532, hsa-mir-539, hsa-mir-542, hsa-mir-544a, hsa-mir-544b, hsa-mir-545, hsa-mir-548a-1, hsa-mir-548a-2, hsa-mir-548a-3, hsa-mir-548b, hsa-mir-548c, hsa-mir-548d-1, hsa-mir-548d-2, hsa-mir-550a-1, hsa-mir-550a-2, hsa-mir-550a-3, hsa-mir-550b-1, hsa-mir-550b-2,
hsa-mir-551a, hsa-mir-552, hsa-mir-557, hsa-mir-561, hsa-mir-564, hsa-mir-567, hsa-mir-569, hsa-mir-570, hsa-mir-571, hsa-mir-572, hsa-mir-574, hsa-mir-575, hsa-mir-577, hsa-mir-582, hsa-mir-583, hsa-mir-584, hsa-mir-589, hsa-mir-590, hsa-mir-591, hsa-mir-592, hsa-mir-593, hsa-mir-595, hsa-mir-596, hsa-mir-598, hsa-mir-599,
hsa-mir-600, hsa-mir-601, hsa-mir-602, hsa-mir-603, hsa-mir-605, hsa-mir-608, hsa-mir-610, hsa-mir-611, hsa-mir-612, hsa-mir-614, hsa-mir-615, hsa-mir-616, hsa-mir-617, hsa-mir-619, hsa-mir-621, hsa-mir-622, hsa-mir-624, hsa-mir-625, hsa-mir-627, hsa-mir-628, hsa-mir-629, hsa-mir-630, hsa-mir-632, hsa-mir-633, hsa-mir-635,
hsa-mir-636, hsa-mir-637, hsa-mir-638, hsa-mir-640, hsa-mir-641, hsa-mir-642a, hsa-mir-642b, hsa-mir-646, hsa-mir-647, hsa-mir-648, hsa-mir-650, hsa-mir-652, hsa-mir-654, hsa-mir-655, hsa-mir-657, hsa-mir-658, hsa-mir-659, hsa-mir-660, hsa-mir-661, hsa-mir-662, hsa-mir-663a, hsa-mir-663b, hsa-mir-668, hsa-mir-671, hsa-mir-675,
hsa-mir-7-1, hsa-mir-7-2, hsa-mir-7-3, hsa-mir-708, hsa-mir-711, hsa-mir-718, hsa-mir-744, hsa-mir-758, hsa-mir-760, hsa-mir-765, hsa-mir-766, hsa-mir-767, hsa-mir-769, hsa-mir-873, hsa-mir-874, hsa-mir-885, hsa-mir-9-1, hsa-mir-9-2, hsa-mir-9-3, hsa-mir-922, hsa-mir-92a-1, hsa-mir-92a-2, hsa-mir-92b, hsa-mir-933, hsa-mir-935,
hsa-mir-938, hsa-mir-941-1, hsa-mir-941-3, hsa-mir-941-4, hsa-mir-942, hsa-mir-944, hsa-mir-95, hsa-mir-96, hsa-mir-98, hsa-mir-99a, hsa-mir-99b
